maturity-onset diabetes of the young type 9
Danio rerio, Alliance of Genome Resources disease annotations

A maturity-onset diabetes of the young that has material basis in heterozygous mutation in the PAX4 gene on chromosome 7q32.1.

Identifier: DOID:0111107
Synonyms: MODY9
Parent terms: is a maturity-onset diabetes of the young
Evidence codes: IEA electronic annotation

Associated genes (1):
- pax4 (paired box 4): implicated via orthology, IEA based on PAX4 (Hsa)
